Kinase: PIM1 (Pim-1 proto-oncogene, serine/threonine kinase)
Species: Homo sapiens
Database: KEA3, The Kinase Library library
Content: substrates predicted from peptide-array kinase motifs

Predicted substrates (776):
ABI1, ABLIM1, ABLIM3, ABR, ACIN1, ACSS2, ADAM15, ADCYAP1R1, ADNP2, ADRA1B, ADRB1, AEBP2, AFDN, AFF2, AFF4, AFTPH, AGAP3, AHNAK, AHNAK2, AKAP12, AKAP9, ALOX5, ALPK3, AMPH, ANKRD26,
ANKRD33B, ANKRD34B, ANKRD35, ANKS1A, ANO6, ANP32A, APC, APOBR, APTX, AR, ARFGEF3, ARHGAP11A, ARHGAP21, ARHGAP22, ARHGAP23, ARHGAP39, ARHGEF12, ARHGEF17, ARHGEF5, ARID1A, ASAP3, ASH1L, ATF1, ATF7, ATF7-NPFF,
ATF7IP, ATL2, ATOSB, ATP1A1, ATP2B1, ATRX, ATXN1, ATXN2L, BABAM1, BAG6, BAHD1, BAIAP2L2, BBX, BCL7A, BCOR, BCR, BEGAIN, BEND3, BICDL2, BIVM, BLNK, BMAL1, BMI1, BMP2K, BOD1L1,
BRCA1, BRD1, BRD2, BRD7, BSN, BTK, BUD13, C4BPA, CAAP1, CABLES2, CAMK2B, CAMSAP1, CAMSAP2, CAMSAP3, CARMIL1, CASKIN1, CBX4, CBX8, CCDC120, CCDC61, CCDC86, CCDC9, CCNF, CCNT1, CCNY,
CCNYL1, CD244, CD44, CD74, CDC25A, CDC25B, CDC42BPA, CDCA2, CDCA8, CDK11B, CDKN1A, CDKN1C, CDKN2AIP, CENPA, CENPO, CEP128, CEP131, CEP250, CGNL1, CHAMP1, CHD1, CHD4, CHD6, CHD8, CHERP,
CHKB, CIC, CLASP1, CLEC2L, CLIC6, CLK1, CLK3, CLK4, CNOT12, CNOT3, COMMD3-BMI1, CRACD, CRACR2B, CRCP, CREB1, CREBZF, CRTC2, CRYBG1, CTCF, CTDP1, CTDSPL2, CTR9, CUL7, CUX1, CWC22,
DAAM2, DCUN1D4, DDRGK1, DDX10, DDX3X, DDX54, DEF6, DENND4A, DEPDC5, DGAT1, DGKZ, DISP2, DIXDC1, DLG5, DMAP1, DMXL2, DNAJB14, DNAJC1, DNAJC7, DNM1, DOCK1, DOCK6, DOCK7, DONSON, DOT1L,
DR1, DRD2, DRD3, DRD4, DROSHA, DSG3, DSP, DST, DVL3, E4F1, EBAG9, EDC3, EFNB2, EHBP1, EHBP1L1, EIF2AK3, EIF4B, EIF4ENIF1, EMG1, EMSY, EOMES, EPB41L4A, EPC1, EPS8, EPS8L2,
EPS8L3, ERMP1, ERRFI1, ESR1, ESR2, ETHE1, EXOC3L2, EXPH5, FAM50A, FAM53B, FBXO41, FGD5, FHIP1B, FHOD1, FILIP1, FIP1L1, FKBP15, FLII, FLNA, FNBP1, FOXO1, FRAT1, FRMD4B, FRS2, FUS,
GALNT5, GANAB, GARRE1, GAS2L1, GAS7, GATA1, GATA2, GIT1, GLUL, GOLGA5, GPATCH2, GPBP1, GPBP1L1, GPR15, GPRIN1, GRAMD1B, GRIN1, GRWD1, GTF2F1, GTF3C1, H1-3, H1-4, H2BC3, HASPIN, HBP1,
HDAC4, HERC1, HEXIM1, HLA-A, HLCS, HMGXB4, HNRNPA1, HNRNPC, HNRNPCL1, HNRNPCL2, HNRNPCL3, HNRNPCL4, HNRNPU, HOXC10, HSD17B11, HSH2D, HUWE1, IER2, IER3, IFI16, IFNAR2, IFT74, IKZF1, IKZF3, IL1A,
ILDR1, ILKAP, INAVA, INCENP, INF2, ING5, INTS3, IP6K1, IQGAP1, IRAG2, IRF2BP1, IRF2BP2, IRF2BPL, IRS1, IRS2, IRX2, IRX5, ITCH, ITGB1BP1, ITPRID2, IWS1, JADE2, JADE3, KANK1, KATNIP,
KCNC4, KCNH2, KCNJ3, KCNK5, KCNK9, KCNN2, KCTD15, KDM1A, KDM3A, KDM3B, KIAA1671, KIF14, KIF1C, KIF23, KIF2A, KIF3A, KIF7, KLF2, KLF4, KMT2B, KMT2D, KNOP1, KRAS, KRCC1, KSR1,
KSR2, LARP1, LARP1B, LARP4B, LARP7, LASP1, LDB1, LEMD2, LIMCH1, LIMD1, LMF2, LMNA, LMO7, LNX1, LRCH3, LRFN1, LRRC41, LRRFIP1, LRRFIP2, LYAR, LYL1, LYSMD4, MACF1, MAGEA1, MAP2,
MAP3K11, MAP7D1, MAPKAP1, MAPT, MARK4, MAST1, MAST2, MATR3, MBIP, MCM3, MCM9, MCOLN1, MCOLN2, MDC1, MDM2, MED14, MEPCE, METAP2, METTL3, MEX3D, MICAL3, MIDEAS, MIER1, MKI67, MLLT3,
MLLT6, MLXIPL, MN1, MORC3, MPHOSPH8, MPIG6B, MSL2, MSN, MSX2, MTUS1, MVB12B, MVD, MYBBP1A, MYBL1, MYBPC1, MYCBP2, MYH15, MYO18A, MYO1E, MYO1F, MYO5A, MYO5B, NCAPD2, NCAPD3, NCBP1,
NCK1, NCK2, NCOA6, NELFA, NEO1, NET1, NF1, NFATC2, NFATC3, NFATC4, NFIC, NFX1, NGEF, NGFR, NHSL1, NHSL3, NISCH, NKAP, NKD1, NKRF, NLGN2, NLGN4X, NOLC1, NOP2, NOP56,
NOS3, NOVA2, NPY2R, NR4A1, NR4A2, NR4A3, NSD2, NSD3, NSUN2, NUCKS1, NUFIP2, OBSCN, OPRM1, ORAI1, OSBPL11, P3H3, PAG1, PAK3, PALLD, PARD3, PARP10, PAXBP1, PBDC1, PCDH12, PCF11,
PCIF1, PCNX3, PDCD4, PDE11A, PDE3B, PDE8A, PDE8B, PDLIM4, PDS5A, PELI1, PEX1, PHC3, PHETA1, PHF2, PHF20, PHF3, PHKA1, PHKA2, PHLDB1, PHLDB2, PHLPP2, PHRF1, PIANP, PIGR, PIK3R4,
PIN1, PIP5K1C, PITPNC1, PKP1, PLCB3, PLEC, PLEKHA5, PLEKHG2, PLEKHH2, PLIN1, PLPP7, PLXDC2, PLXNB1, PML, PNISR, PNN, POLR1F, POLR3C, POM121, POM121C, PPFIBP1, PPIP5K2, PPL, PPM1H, PPP1R12C,
PPP1R13L, PPP1R18, PPP1R1A, PPP1R1C, PPP1R21, PPP1R26, PPP1R8, PPP2R5D, PRDM2, PRICKLE3, PRKAG2, PRKAR1B, PRKD2, PRM2, PRP4K, PRPF19, PRPF38B, PRPF40A, PRR36, PRRT3, PRUNE2, PUM1, PWWP2B, PYGO2, R3HDM1,
RAB25, RABEP1, RACGAP1, RALA, RALGAPA1, RAP1B, RAP1GAP, RAPGEF1, RARA, RARG, RASD2, RASL12, RBAK, RBM12, RBM12B, RBM15, RBM17, RBM27, RBM33, RBM34, RBM5, RBM6, RBM8A, RECQL4, RECQL5,
REPS1, RFX5, RFX7, RGS18, RGS3, RHOA, RHOB, RHPN2, RICTOR, RIPK1, RLIM, RND3, RNF111, RNF169, RNF19A, RNF217, RNFT2, RNPS1, RPL13, RPL36A, RPL36A-HNRNPH2, RPL36AL, RPRD2, RPS6KA4, RREB1,
RSBN1, RSF1, RTN4, S1PR1, SALL3, SAMD9, SAMSN1, SAP30, SAP30L, SARM1, SASH1, SASH3, SAXO6, SBNO1, SBSPON, SCAF1, SCAF11, SCAP, SCML4, SEC62, SECISBP2L, SENP7, SERBP1, SETD1A, SETD2,
SF1, SFT2D1, SGO2, SGTA, SH2D3A, SHE, SHROOM3, SIK2, SIPA1L1, SKI, SKP2, SLC18B1, SLC35E1, SLC4A1, SLC4A4, SLF2, SLX4, SMARCAD1, SMARCC1, SMARCC2, SMC5, SMCHD1, SMG6, SMTN, SNIP1,
SNTA1, SORBS2, SOX4, SOX9, SP1, SP100, SP3, SPEG, SPEN, SPICE1, SPIRE1, SPN, SPP2, SRGAP3, SRRM1, SRRM2, SRSF1, SRSF10, SRSF11, SRSF2, SRSF3, SRSF4, SSH2, SSTR5, STARD13,
STARD8, STK11IP, STMN2, STX5, STXBP5, SUFU, SUN1, SUN2, SUPT16H, SYNE4, SYNPO, SYTL1, SYTL5, TACC2, TACSTD2, TAF15, TAOK1, TASOR, TATDN2, TBC1D2B, TBC1D30, TBC1D4, TCF12, TCF20, TCOF1,
TDRD3, TERT, TFAP2A, THEMIS2, THOC2, THOC5, TJP2, TMEM120B, TMEM169, TMEM200A, TMEM237, TMEM94, TMPO, TNIK, TOP2A, TOP2B, TRA2A, TRAF6, TRAFD1, TRHDE, TRIM17, TRIM28, TRIM29, TRIM33, TRPS1,
TRRAP, TSC2, TTF1, TTN, TUT7, TVP23B, TWIST1, UBA1, UBE2O, UBR5, UCK2, UCKL1, UHRF1, URB1, URI1, USP34, USP40, USP42, USP6NL, UTP18, UTP23, UVRAG, VANGL1, VCP, VPS13C,
WBP1, WDR4, WDR43, WDR44, WDR74, WDR81, WIPF2, WNK1, WRNIP1, WT1, WWC2, XIRP1, YTHDC1, ZBTB11, ZC3H12A, ZC3H13, ZC3H18, ZC3H3, ZC3HAV1, ZCCHC17, ZDHHC5, ZFC3H1, ZFP28, ZFP91, ZFYVE26,
ZFYVE28, ZNF106, ZNF143, ZNF148, ZNF219, ZNF224, ZNF225, ZNF226, ZNF234, ZNF264, ZNF267, ZNF281, ZNF316, ZNF460, ZNF518A, ZNF574, ZNF609, ZNF623, ZNF687, ZNF740, ZNF787, ZNF805, ZNF845, ZNRF2, ZRSR2,
ZSCAN5B
